PMC6961210-mmc4.xlsx-Salivary UP-Ensembl Gene ID
Homo sapiens, Enrichr library Rummagene signatures

Study: PMC6961210
Set type: gene sets mined from supplementary tables of open-access papers
Resource: https://rummagene.com/

Labelled up (723):
AADAT, ABCA9, ABI1, ABLIM3, ACACB, ACADL, ACAP1, ACKR2, ACKR3, ACKR4, ACOT1, ACOT2, ACOT4, ACOX2, ACSF2, ACSL1, ACSS3, ADAMTS15, ADAMTS4, ADAMTS5, ADCY7, ADGRA2, ADGRE2, ADGRE5, ADGRG5,
ADGRL2, ADGRL4, ADIPOQ, ADPGK, ADPRH, AGER, AGTR1, AIF1, AIG1, AIM2, AKNA, ALDH2, ALDOC, AMPD3, ANGPT1, ANGPTL2, ANKRD46, AOC3, APBB2, APCDD1, APLNR, APOBEC3B, APOBEC3D, APOBEC3F, APOBEC3G,
APOBEC3H, APOD, APOL1, APOL2, APOL3, APOL4, APOL6, AQP1, AQP7, AQP7B, AQP7P3, ARGLU1, ARHGAP24, ARHGAP27, ARHGAP30, ARHGAP4, ARHGAP45, ARHGAP9, ARHGDIB, ARHGEF2, ARID1B, ARID5A, ASPH, ATF7, ATG16L2,
ATM, ATP10B, ATP13A5, ATP2A3, AUTS2, B2M, B3GLCT, BANK1, BCAP31, BCL2, BCL2L2, BCL6B, BIRC3, BMI1, BMX, BPHL, BTBD7, BTG1, BTG2, BTK, BTNL9, C1QA, C1QB, C1QTNF1, C1QTNF7,
C3AR1, CALCRL, CALHM5, CALHM6, CARMIL2, CASP4, CASP5, CAT, CAV2, CAVIN2, CBFA2T3, CCDC69, CCDC88B, CCL19, CD163, CD2, CD300A, CD300LF, CD300LG, CD34, CD36, CD37, CD38, CD4, CD52,
CD53, CD68, CD69, CD72, CD74, CD84, CD86, CD93, CD96, CDC42, CDH16, CDK18, CDKN1C, CENPC, CEP41, CERKL, CHFR, CHRDL1, CHST11, CIDEB, CIITA, CILP, CLDN5, CLEC12A, CLEC3B,
CLIC5, CMA1, CMKLR1, CMTM3, CMTM6, CNPY3, CNTFR, COBLL1, COL5A3, COMMD3-BMI1, CORO1A, CORO7, COX7A1, CPM, CPXM1, CRIP1, CTBS, CTF1, CTSH, CTSS, CUBN, CXCL12, CXCL14, CXCL9, CXCR4,
CYB5R4, CYBB, CYBC1, CYGB, CYS1, CYSLTR1, CYTH4, CYTIP, DAPK2, DAZAP2, DBNDD2, DCLRE1C, DCUN1D4, DDAH2, DDX17, DECR1, DEF6, DENND2D, DEPP1, DGCR6, DGCR6L, DGLUCY, DHRS3, DNASE1L3, DOK1,
DPT, DRC8, DUSP6, EAF2, EBF3, ECHDC3, ECM2, EDEM1, EDEM2, EIF4B, ELF4, ELMO1, ELMOD3, EMCN, EML6, ENTPD1, EPHX2, ETV6, EVI2A, F13A1, FABP4, FAM110D, FAM111A, FAM124A, FAM156A,
FAM156B, FAM217B, FAM78A, FAR2, FAS, FAT4, FBLN2, FBLN5, FCGR1A, FCGR1BP, FCGR2A, FCGR2B, FCGR2C, FCHSD2, FCRL2, FERMT3, FGD2, FGL2, FKBP5, FMNL1, FMNL2, FMO1, FMO2, FMOD, FNBP1,
FOLR2, FOLR3, FOXN2, FOXN3, FRAS1, FXYD1, FZD4, FZD7, GABRE, GAPT, GAREM1, GAS1, GASK1B, GFI1, GGT5, GGTA1, GHR, GIMAP6, GIMAP8, GIPC2, GJA4, GMFG, GNG11, GPAM, GPC3,
GPD1, GPR132, GPR146, GPR15, GPR171, GPR183, GPR34, GPT, GPX1, GPX3, GRK3, GSN, GSPT2, GSTM1, GSTM2, GSTM5, GUCY1A1, HACD2, HAL, HAVCR2, HCAR2, HCAR3, HCST, HHIPL1, HIP1,
HLA-DMA, HLA-DMB, HLA-DOA, HLA-DQB1, HLA-DQB2, HLA-DRA, HLA-DRB1, HLA-DRB3, HLA-DRB4, HLA-DRB5, HNMT, HNRNPH1, HOXD8, HSD17B11, HSH2D, HSPA12B, HSPB6, ICAM2, IFI30, IFI44, IFNGR1, IFT80, IGF1, IL10RA, IL11RA,
IL12RB1, IL15RA, IL16, IL18R1, IL27RA, IL2RA, IL2RG, ILK, INHBB, INMT, INPP5B, INTS6L, IRAK3, IRF1, IRF5, IRF8, IRX6, ITGA1, ITGA7, ITGA9, ITGAM, ITGB2, ITIH5, ITM2B, JAK3,
KANK2, KANK3, KANK4, KCNAB2, KCNIP2, KCTD12, KCTD18, KDM2A, KIAA0408, KIAA1755, KIF19, KLF13, KLF2, KLF8, KLHDC8B, KLHL6, LAMA4, LAPTM5, LARP6, LAT2, LAX1, LCK, LCP1, LDHD, LHFPL6,
LIFR, LIMD2, LPAR6, LPL, LRRFIP1, LST1, LVRN, LY75, LY75-CD302, LY86, LYVE1, MAF, MAOB, MAP3K8, MAP4K1, MAP6D1, MARCKSL1, MAX, MBD2, MBOAT1, MCAM, MCCC1, MCL1, MCTP1, MDFIC,
MECOM, MEOX1, MFNG, MGST3, MICAL1, MMP19, MMRN2, MNDA, MOB3C, MOCS1, MPEG1, MR1, MS4A2, MS4A4A, MS4A4E, MS4A6A, MS4A6E, MSI2, MSL3, MSN, MTARC2, MTMR10, MVB12B, MYD88, MYO1G,
MYO9B, MYOZ3, MZB1, N4BP2L1, NAAA, NAGK, NAPSA, NBEAL1, NBN, NCF4, NDN, NEDD9, NEK9, NFATC1, NFATC2, NFKB1, NFKBIZ, NMI, NOD2, NOX4, NPR1, NPR2, NPY5R, NR1H3, NRROS,
NSMAF, NT5C3A, NWD1, OGA, OMD, OST4, OSTF1, P2RX7, PALM, PALMD, PARD3B, PARP11, PARP14, PARVG, PCDH17, PCOLCE2, PCSK5, PDGFRB, PDZD2, PDZRN3, PEAK1, PECR, PELI2, PET100, PEX19,
PGGT1B, PGS1, PHLDB1, PIGB, PIK3IP1, PIK3R5, PKDCC, PLAC8, PLAC9, PLCB2, PLCL1, PLEK, PLEKHA1, PLEKHA2, PLEKHO1, PLIN1, PLIN4, PLPP1, PLSCR1, PNRC1, PODN, PODXL, PPARG, PPP1R1A, PPP2R5A,
PRADC1, PRAM1, PRDM1, PREX1, PRICKLE1, PRIMA1, PRKAR2B, PRSS16, PSD4, PSMB10, PSMB8, PSMB9, PSME1, PSME2, PSME3IP1, PSTPIP2, PTEN, PTGER3, PTGIS, PTH1R, PTK2, PTK2B, PTPN18, PTPN22, PTPN6,
PTPN7, PTPRCAP, PTPRE, PTPRG, PTPRS, PYCARD, PYGL, PYHIN1, QDPR, RAB27A, RAC2, RAMP2, RAMP3, RAP1A, RASAL3, RASD1, RASGRP2, RASGRP3, RASSF4, RBM33, RBPMS, RCBTB2, REL, RELT, RENBP,
RFTN1, RGS14, RHOH, RHOQ, RILPL2, RIN3, RINL, RIPK3, RIT1, RNASE1, RNASEK, RNASET2, RNF166, RNLS, RPL34, RPL7, RPS18, RPS6KA1, RTP4, RUBCN, RUNX3, S100A1, S100B, S1PR1, S1PR3,
SAMD9L, SAMSN1, SASH3, SBSPON, SC5D, SCARA5, SCARF1, SCD, SCN4B, SELENOP, SELL, SELP, SEMA3G, SEPTIN6, SFMBT2, SFTPD, SGCB, SGCE, SGK2, SH2D3C, SH3BP1, SH3BP2, SH3TC2, SHROOM4, SIDT1,
SIK2, SIPA1, SLC16A4, SLC19A3, SLC25A20, SLC27A3, SLC2A5, SLC35E2A, SLC35E2B, SLC7A4, SLC9A9, SLFN11, SLFN13, SOD3, SORBS1, SPAAR, SPATA13, SPN, SPRY1, SPX, SRGN, SRPX, ST6GALNAC3, STAP1, STAT2,
STAT5A, STEAP4, STK38L, STON1, STON1-GTF2A1L, STOX1, STX11, STX17, STX7, SULT1E1, SUOX, SUSD6, SVBP, SYK, TAGLN2, TAP1, TAP2, TAPBP, TAPBPL, TARBP1, TASL, TBC1D10C, TBC1D2B, TBC1D5, TEC,
TGFBR2, TIMP4, TLK1, TLN2, TLR2, TMBIM4, TMC6, TMC8, TMCC3, TMEM100, TMEM132C, TMEM156, TMEM204, TMEM218, TMEM220, TMEM273, TMEM37, TMEM71, TMEM91, TMPRSS5, TMSB4X, TMTC4, TNFAIP3, TNFAIP8, TNFRSF17,
TNFSF10, TNFSF13B, TNFSF8, TNS1, TPP2, TRAF5, TRARG1, TREM2, TRIM14, TRIM25, TRIM34, TRPV2, TSPAN10, TSPAN15, TSPAN2, TSPAN3, TYRO3, UBA7, UBE2J1, UBE2L6, UBXN2B, UNC13D, USHBP1, UVRAG, VAV1,
VEGFD, VGLL1, VIPR1, VIT, VLDLR, VPS26C, VPS36, VSIG4, WDFY4, WNT11, XAF1, YWHAZ, ZAP70, ZCCHC24, ZDHHC11, ZDHHC11B, ZDHHC18, ZNF266, ZNF561, ZNF562, ZNF827, ZRSR2, ZRSR2P1
